Organism: Homo sapiens
Source: Harmonizome dataset GO Molecular Function Annotations 2023
Set type: molecular function
Association: gene-molecular function associations from curated gene annotations
Measurement: association by literature curation

Genes (25):
NPAP1 BRAP NUP153 TNPO1 NUP58 POM121B TNPO2 KPNA7 KPNA2 IPO5 IPO4 POM121 POM121C KPNA5 NUP98 KPNB1 KPNA1 NFKBIA KPNA4 RANBP6 KPNA3 NUP214 S100G KPNA6 POM121L2

Gene set: nuclear localization sequence binding
Interacting selectively and non-covalently with a nuclear localization sequence, a specific peptide sequence that acts as a signal to localize the protein within the nucleus. (Gene Ontology, GO_0008139)
Link: http://amigo.geneontology.org/amigo/term/GO:0008139
